MYBL2
Homo sapiens, Harmonizome dataset JASPAR Predicted Human Transcription Factor Targets 2025

v-myb avian myeloblastosis viral oncogene homolog-like 2. The protein encoded by this gene, a member of the MYB family of transcription factor genes, is a nuclear protein involved in cell cycle progression. The encoded protein is phosphorylated by cyclin A/cyclin-dependent kinase 2 during the S-phase of the cell cycle and possesses both activator and repressor activities. It has been shown to activate the cell division cycle 2, cyclin D1, and insulin-like growth factor-binding protein 5 genes. Two transcript variants encoding different isoforms have been found for this gene. [provided by RefSeq, Jul 2013] (NCBI Entrez Gene Database, 4605)

Link: https://ncbi.nlm.nih.gov/gene/4605
Set type: transcription factor
Association: target gene-transcription factor associations predicted using known transcription factor binding site motifs
Measurement: association by computational motif search

Genes (1598):
PRR20E, H4C15, H3C7, SLC25A6, ZBTB8B, ZNF417, ZNF77, DSCAM, TRIM6-TRIM34, LMBRD1, AURKA, CSTF1, VCX3B, FBXO34, PEX16, ZC2HC1A, OR51A7, LARGE2, CAVIN4, EDA, PPIG, PPIAL4A, TCP11X1, LRRC28, VPS33A,
ZNF649, PDLIM5, HEXIM2, NLGN4X, VAMP7, ABHD6, RBM39, CAPZA3, PLCZ1, TRIP4, PCLAF, IZUMO1, SLC6A15, ABT1, CCDC182, WSCD2, SNX24, HSPA5, TIGD7, PROC, ZMAT3, COL19A1, DAAM1, PSMD12, RNF141,
DDX5, GPX7, CAPN11, NUP42, GTPBP8, TAF13, SLC30A10, PDPK1, FBXO27, LAS1L, CXCR6, CMPK2, CYP2A7, PKN2, PIGC, TMEM69, SRSF11, LRRC40, CHTF8, DERPC, H2BC1, FBXL7, RFX7, CCDC7, SLC25A2,
SUV39H1, GSAP, ZNF284, CBLL2, SCFD1, CALR, ASTE1, FMC1-LUC7L2, TSC22D3, HDAC6, PCDHGA7, SYCE2, POLR2K, ACO2, USO1, MMP28, EPSTI1, SMIM14, UCK2, IRF4, INTS8, PLEKHG1, ANKAR, IMP4, VMA22,
ERVFRD-1, OR7D2, MED12, ATP13A4, SOX6, CENPC, YY1, ALG8, FAM227A, CBY1, AP4E1, LARS2, RNPS1, SLC10A5, GNRH1, UXT, NUP54, BPIFC, NAPSA, MED11, PPIAL4E, PPIAL4C, UNC13C, ARHGAP35, CSTL1,
HELQ, MRPS18C, HACD2, ANKUB1, AKR1C1, IQGAP3, PAN3, ZNF33A, PCDHA1, CCDC14, PCSK2, LUC7L2, C1QTNF6, PIK3IP1, SNX20, IL36B, ERMARD, DYNLT2, PABPC5, RBM12B, TYW1B, FOXJ2, R3HDM1, ZRANB3, TFB1M,
HLA-DRB5, CNTN2, RAI1, DHRS7, ETS1, RNASEK, TECRL, TTC7A, ZNF639, ZNF765, TMEM39A, POGLUT1, METTL21C, MISP3, PAFAH1B2, DBX2, MCOLN2, SETDB2, OR5K2, CPLX4, SND1, H2AC11, SLC66A3, EYA1, HOXA7,
HOPX, MCTS2, RBM3, GTSF1, SRR, ZNF212, PCDHGA5, H2AP, ROCK2, LRRC23, URM1, SOCS1, ZNF41, GUCY2F, NRN1, OR1N1, AP4M1, ANKS1A, TAF11, ARHGEF38, CASP6, MOB4, ARHGEF7, SBDS, MRO,
STEAP2, RUSC1, TFG, HAUS4, PDXDC1, THRAP3, FLG2, FTSJ1, KIF18A, METTL15, NAIF1, SLC25A25, SH3RF2, ART4, BTN3A3, DHX30, CPLANE2, STEAP1, LCA5, YY1AP1, TMEM126B, OR5D16, TFAP2D, ERLIN1, MED6,
PITPNB, POLR2M, ZCCHC14, CCNT1, SH3BGRL2, UBE2E1, PRRC2A, DNAJC24, DCDC1, SNX25, MRPL1, POLR3B, CWC27, CADPS2, GDNF, IFT122, ANKRD29, NEBL, DEFB115, CORO1C, ZNF260, TMEM207, ZNF223, OR1S2, GPC2,
STAG3, TNFAIP8, PIGL, ALMS1, DRC8, NAA30, RIC8B, MYO3B, LMLN, NDUFB8, TBC1D22B, TMEM217, TMEM217B, FOXL3, H2BC4, TRAPPC2, OFD1, NDUFA5, SYT1, OR52K2, PCDHGA3, SULF1, CYP2U1, MOGAT1, CNOT6,
TAB3, ZNF548, ZNF75A, GAGE2E, ATP6V1G3, ERVV-1, TXLNB, TLR10, ZNF385B, NDUFB9, TATDN1, ACMSD, FAM161A, TCP11, ACKR4, SULT1C4, ZNF365, MEIG1, HHLA1, PTGES2, HNRNPA1, CBX5, CDC37, ZNF585A, NFATC2,
CLRN2, CALM2, ENDOV, MAGEH1, COMMD10, FAM169A, SSBP1, SPDYE8, NEK2, WDR12, RPS23, ELFN1, EIPR1, TUBGCP3, MGA, TOB1, QDPR, DIRAS3, NXF2, NEK3, NAB1, RIN3, WDPCP, P2RY8, DDX17,
RSBN1, JAML, ZDBF2, RIT2, OR2C3, CES5A, BMX, TMEM117, LAMP3, OXSM, ACOX3, TMEM150A, USP39, ARHGEF12, LRRC56, SEMA4B, TERB1, SLC5A6, ARL17B, BEX5, JPT2, CDH18, TP53I13, PRSS37, GUCA1C,
NPIPB3, NPIPB4, CSNK1G1, STON1-GTF2A1L, RABGGTB, NPY1R, ERCC1, IRAG1, GPRIN3, MC5R, NHERF1, ASXL1, PDRG1, CLEC2D, PSENEN, TBL2, PRPSAP2, CRYL1, STXBP5L, BPGM, HMGCLL1, NEIL2, VTA1, COLQ, UTP4,
OXCT2, ARMC2, GNG10, DCAF4L2, MUL1, CSNK1G3, FEM1B, KRT15, GGT1, ZNF823, HERC3, CASP12, CYSLTR1, FEZF1, HNRNPC, GPX8, LRRK1, AFF2, HESX1, APPL1, TANK, CCDC149, ARPC4-TTLL3, POU4F3, DDX25,
PUS3, LINC02762, MTHFSD, LRIT3, SCEL, COL6A6, RPL34, KRTAP19-4, NUDC, GPATCH3, ZNF280C, AAGAB, NCR3LG1, MORC1, WDR47, EEF2, APBB1, STX19, TRIM36, SLC39A6, PSMD13, SIRT3, ZNF268, PABPC1L2B, ZMAT2,
TMCO1, MIX23, OR2D3, RALB, SGMS2, CCPG1, ONECUT1, SLC25A18, RGS7BP, QRSL1, VPS29, EHBP1L1, TMOD3, DNPEP, TBC1D4, SSTR1, OGFOD2, TEX13A, GPD2, TMEM260, CASP2, SLF2, TRPM3, ZFP62, AFF1,
ACY1, ABHD14B, TDG, UQCC6, ITGA4, AKNA, PHF24, NDST4, VMP1, ABCA1, MLH3, PLK5, SLCO4C1, LNX1, SLC22A15, SF3B4, STX5, SPATA1, ATAD5, NRG4, TMEM266, ZNF544, INAFM2, SPAG9, COMMD4,
SLC31A2, GAB3, ETV1, RXYLT1, FGFBP2, DENND1C, TLN1, CREB3L4, DUSP10, PKD2L1, NCK2, DRC2, TMEM123, KLHL13, CAMKK1, TCEANC, TEAD1, ODAD2, ERMN, OR2W1, ACTR3C, IWS1, BHMT2, MYL1, NDE1,
MARF1, KRTAP9-8, KRTAP9-4, CIMAP1C, KYAT1, H2AC1, NR1H3, BTLA, ADHFE1, KIT, KITLG, NEFM, SIX6, LZTR1, ANGPT4, ARIH1, TARP, RBMXL2, WFDC2, SLC35D3, EEF1E1, MYRIP, NSUN3, GAPVD1, NDNF,
SPTSSB, COLEC12, GALNT8, CHRNA6, TIA1, OR2B2, SETD5, CCND1, H2AB1, H2AB2, IL1RAPL2, CALCOCO1, HJV, ANAPC15, CD320, EXOC8, DDX42, FZD6, MNT, TLCD2, PCDHGB7, RIMS2, PTPMT1, MCIDAS, CAMK2G,
EFCAB12, BLOC1S4, ASB17, PMM2, CEP78, ENKD1, EXD2, B3GALT2, MCMDC2, PTGER2, GRK3, OR10C1, ZNF618, SMOX, EXOC6, SPRTN, KRTAP3-1, TTLL10, MOV10L1, MTF2, TTR, OSBPL11, ATOSB, EXTL2, SLC30A7,
TTC5, PITX2, KIF21A, SLCO1C1, CDO1, PIKFYVE, ZNF135, DIPK2A, RTN2, ADORA2A, FAM209A, CLASP1, DRD4, HEATR3, RASSF3, DCAF13, CRAT, TRIO, ZNF57, CNTNAP3B, CNTNAP3, BAMBI, SERTAD2, GMPR, CLDN4,
USP33, CAB39L, COX7B2, EBLN1, FAM163A, HEY1, NCAPG, CNTF, TFF1, TUBAL3, FNBP4, GBP4, OR2L5, VPS37B, CDKAL1, SLC9A7, PAPOLB, TIGD6, CPSF2, SLC25A4, NPAT, ATM, RMDN3, TAS2R42, ATP5F1D,
GK, OR13D1, CEP63, FAM89A, RAB14, MISP, COX11, LPXN, TAAR2, HABP4, HORMAD1, ZNF475, SUZ12, EPPK1, SLC35E2B, MFAP5, SETBP1, OXTR, SLC13A2, RPA3, ESRRB, SEC31A, PCED1A, IP6K2, EIF4A2,
PENK, ARPP19, FMNL1-AS1, ERGIC1, ZNF160, LDLR, SMCR8, TOP3A, RTL8C, GOLPH3L, UTS2, SPMAP2L, SGO1, CXCL12, SEMA4F, NOCT, PCDHA5, IQCF2, REEP4, ILDR2, MAEL, PPP1R9B, DEUP1, MAN2A1, CFAP107,
TMEM45A, THOC7, NIFK, NOTO, ZCCHC18, PLXDC2, HADH, SP140L, SP100, DIAPH3, OR13F1, TNIP1, AMBRA1, GMNN, FKTN, KATNAL1, PLD2, SERP1, CCDC77, KDM5A, BMP6, GYS2, SRSF12, EZR, TBR1,
UNG, ABCA12, NTRK2, TNIP3, PPP5C, IL13RA1, PHF8, NARS2, GNA15, AMBN, CNTNAP1, PLGRKT, PFKP, CDC20B, TAF3, GJD3, NKTR, NFIL3, EFCAB14, AP2B1, RCAN1, PSMA5, DAND5, PPP2R3A, NDEL1,
AP3B1, CENPE, GOLGA6L7, GK2, PNPLA6, SAT2, TAF7L, MSL3B, DHX35, COL6A2, CSF2RA, MGST1, TCAIM, BRS3, EYA2, LGI1, GNS, TBC1D30, CHD9, FKBP14, XBP1, TGFBR3L, UGT3A1, B2M, COQ2,
VCF2, ACADSB, UBXN8, GEN1, PPM1D, AURKAIP1, BFAR, PARN, TLK1, PMF1-BGLAP, RMP64, CYP4X1, SOWAHA, CARM1, CTDNEP1, ZCRB1, HOOK3, FANCM, CRPPA, CRY1, PSMB6, CTF1, PPDPF, THADA, TYW1,
ASPSCR1, GPR180, SPAG5, IL12B, TP53RK, ALKBH4, LRWD1, WBP1L, USP11, CDC37L1, GLI1, SLC36A4, ZNF678, TSC22D2, ANKRA2, NMUR2, TAFA4, ERVV-2, ASPH, SEH1L, POLE3, DNAJB5, FAM177B, PHRF1, UGT2A1,
PCDHB16, DAB2, MECP2, SFT2D2, PPY, SLC17A6, STT3B, FMO5, ATXN7L3B, GLIS3, BBS12, KIDINS220, S100G, NSMCE2, SAMD7, KMT5A, METTL16, NUP58, LY6H, TCF19, CCHCR1, POLR3G, CPQ, BNIPL, BCAT1,
DNAJB13, PNLDC1, SLC25A28, RPL7L1, BAD, RNF138, RTCB, CCDC191, FSHB, HOXA5, CPA4, APOL2, KRT82, MRPS16, PINK1, OR1A2, ACSM2A, TMEM270, LRRC49, DYRK2, SUSD1, DNA2, MAGED1, CILK1, IGF2BP1,
MAP3K2, CHDH, TCL1A, TMPRSS11B, ZNF410, PAQR8, SOS1, BBS7, PACSIN3, FREY1, ZNF728, SLC35D2, GART, MPZ, COA8, DEFB132, FBXO46, HACD4, PARP1, CBR1, ZNF789, BRD8, KIF20A, DNAI3, PCID2,
KCNK2, CUL4A, BID, TLCD1, PARD3, MS4A15, IFT88, OR2AJ1, APOH, PMS1, ORMDL1, MRNIP, SLC26A2, SOX1, CDV3, RAPGEF6, CCDC97, WIZ, RPS4Y2, SERTM2, MYF5, PAX5, DLX1, SPNS1, RPTOR,
MSLN, TASOR2, CCDC69, NTN4, STARD7, BSND, VAMP4, MON1B, RAD54B, CDH12, NODAL, LRRC74A, ANGEL1, NAXD, PLEKHF2, UGT2B11, HJURP, RPN2, IL22, RLBP1, TOMM22, C2CD4B, ZNF800, NDUFS6, MRPL36,
BTBD17, TMEM98, TOP2A, KRTAP2-3, IL4, LDB3, DNTTIP2, CDK2AP2, FBXL17, ZDHHC13, PRRG2, SMDT1, TESK2, PPP1R14A, ZNRF1, LDLRAD1, AICDA, KRT86, KANTR, SEPTIN2, CDKL3, DPY19L2, KBTBD12, STK16, GLB1L,
STEAP1B, NIM1K, SLC35G4, TIMD4, CRB1, PM20D1, LANCL1, NAIP, TMEM67, TDRD15, HEATR1, BUB1, BMP15, SECISBP2L, MFSD6L, ETDC, GGA2, XRN1, ARMC8, LIN28B, PLOD1, USP29, CHCHD3, TP53, TFPI,
MIA3, NUDT10, HS2ST1, RRP1B, HSF2BP, POU6F2, TMEM86A, GPR87, APOBEC1, CLUH, C1QBP, H2AX, CREBZF, TDRD1, KIF9, HNRNPA0, KREMEN1, ITCH, SNAI2, MTARC2, FBN2, CPNE4, PKLR, CYP11A1, PTPN20,
FAM24A, ERI3, CIC, MED24, UBAP2L, MPC1L, GJB6, OR8J1, SUMO2, DNAJB7, ZNF547, BDH1, IBA57, COL15A1, TTC23L, GJB2, SPIC, MICAL1, LEFTY1, PRDM7, TEX13D, ABCC9, SRSF3, TBCC, CAMK2A,
TTI2, KDM3A, ABCB11, USB1, FOXRED1, SRPRA, FBXO17, EIF3K, CCNP, MOSPD2, POLR3E, IPO8, SEC61A1, ZSWIM8, RPL39L, HTR3E, FBXO11, LUZP2, GRPEL2, IZUMO3, ZSCAN2, NT5DC2, DERA, PHC3, TMEM64,
NECAB1, WNK1, CDH19, B4GALT4, DKC1, CASS4, CASD1, DORIP1, ATP6V0A4, SMG6, TRAK2, ZNF423, GNE, HDGFL1, HID1, OR6C68, APOOL, TIMM10B, ARFIP2, TMLHE, STARD4, TMC4, ADAM33, KLHL33, IFT52,
FFAR3, DDI2, FNDC3A, NOSTRIN, LONP2, BAG1, LXN, SLC31A1, UTP3, PLEKHG3, NUDCD1, ZNF257, PYCR1, CCDC110, TRAPPC14, NCBP2, BAHCC1, ASB16, KTI12, GNRH2, LMOD1, SH3PXD2B, PRAMEF26, MRPS9, CDC26,
SUPT16H, CFAP157, FKBP1A, LIMCH1, MTPN, PHETA1, ZNF438, FKBP7, SH3BGRL, PLCB4, ZMYM5, ZNF175, TRNP1, ZFP42, UQCC4, STRN3, MRPL4, DSN1, SYPL1, AVEN, LSM10, COASY, OR5M9, CFLAR, NR4A3,
WSB1, CSNK2A2IP, SPTY2D1, SCG5, ITGB6, TMX3, CCDC102B, ZNF707, GPR84, IL17RE, MBTPS2, TIPE2, TNFAIP8L2-SCNM1, CERS2, HOXD1, CHODL, RBMX, PCDHGC3, SNRPA, LIPJ, PMM1, NWD2, EEF1AKMT2, ZFP30, OR5AL1,
NLGN4Y, ANKDD1A, IMPG2, SERGEF, CCDC169-SOHLH2, PSORS1C2, MLXIP, MTA1, EXOC5, CAPNS1, GALE, PLPP6, GOLT1A, RASIP1, PNN, HERC6, WDCP, SEC11A, ASDURF, ZYX, BMPER, IKZF1, RAB4B, MRPS30, EEF1D,
EFHC1, PSMB4, RFXAP, PDCD11, ATP5MK, TRMT10B, SCML2, ATP8B2, ZNF625, CACNA1C, BMP4, NELFE, SKIC2, HSP90B1, UCP3, ZKSCAN1, NUDT3, GIMAP2, KDF1, PANX2, CNDP2, CYB5D1, CATSPERT, FAM114A2, MFAP3,
POMGNT1, TRIM45, RBM47, ESCO2, PRDX1, DDR1, PRLH, NME7, BLZF1, WEE1, ZNF287, ACBD3, SLC30A4, BEND5, EQTN, ELP5, LY75-CD302, ADAM18, SEZ6L, KIR2DS2, ADAT1, EPB41L5, OPN1LW, ELMOD3, AWAT2,
DTD2, NR2F1, ZNF445, KLF6, CDC14C, TCEAL5, SNX30, KDM4B, ASAP2, EXOSC7, TACC3, NWD1, MDP1, DPPA3, ATP6V0D2, PRXL2A, VAT1L, OR6B3, TMEM232, PIK3C2G, RBP1, GTF3C5, ZMYND19, CMYA5, HNMT,
CDC73, AUTS2, ZNF557, MBD3L3, NRAS, RSPH14, RAB36, NXT1, KRT8, MAP2K5, OR4N5, DRC9, NGDN, NATD1, TAGLN2, SNX7, LCMT2, MAPDA, ASH1L, MSTO1, TM7SF3, AUH, TLR1, TLR6, RELB,
CLDN22, LYPD5, ZNF283, SLC7A13, B3GALT4, PPP2R3B, ATOSA, PPME1, C2CD3, SLAMF8, SLC25A31, TEX13B, RTTN, SLC1A1, KANSL1, CCDC40, SPDYA, GRXCR2, TBL1XR1, TTC21B, ISL1, TXNL4B, ENDOG, SPAG11B, CTAGE1,
SAC3D1, KCNJ8, UBE2E3, EED, ASMT, HEPACAM2, ZNF526, USP15, RBM46, PTPRD, ERICH2, JPH4, MIEF2, MRFAP1L1, ANKRD46, FLII, AMY2B, RAD51AP2, SNX14, UNC13D, CMC1, TMED4, DSG3, TAF11L11, PPFIA3,
PTHLH, CCDC66, HRH4, NDUFC2, PPP1R12A, SDC2, CCL18, NANOGP8, FGF13, DDX56, AMPD2, ADAD1, IQCF3, DMTF1, ZNF197, COQ9, CIAPIN1, FMNL3, TEAD4, UBE2T, GIMAP7, SUOX, MARCKS, MSANTD4, PTP4A1,
ABLIM1, ST6GALNAC6, TAFA1, FSCN3, MCCC2, NUBPL, RNF6, TMEM176A, ZNF451, ZNF383, ZNF585B, TSNARE1, CPAP, SLC26A1, COL27A1, KAT14, SYNJ2, GPD1, ERAP1, SGK3, ELOA2, FAM91A1, LOC101928965, STS, MUC12,
LIMD1, KLHL7, TBC1D13, TRIM13, ALKBH8, MTR, OR5M8, THAP1, GPR55, PLCXD1, SPRY2, PRDM10, SEPTIN14, IL11, TGM3, RAPGEF4, TOP1, TSPAN7, BBIP1, IFT57, MFF, KIF2A, HOMER2, GNAO1, ZFP36L1,
KRTAP4-1, ARHGEF3, AXDND1, TIMCC, ENTREP1, POU3F4, PCDHB9, SEC24C, WHRN, HNRNPD, KDM2B, ATAD2, EIF2S2, SEC14L3, DGLUCY, FARP2, HLA-DQA2, ZNF114, GNB1L, RTL10, FDPS, COTL1, ZCCHC3, ATP1B3, RTN3,
AP5Z1, TMEM218, MRPL53, ZNF710, KRR1, TNRC6A, ZNF266, UBR7, GON7, RPL22L1, OTX2, CD8B2, UBXN1, MASP2, ZFP91, ENPEP, OR1L1, MYLK4, NOS1AP, LRMDA, TSPAN33, DISP2, TCP11X2, KLHL3, MED21,
CHST3, GINS2, GBX2, NCOR1, NF1, TCEAL6, CLEC4A, GYG2, ATP7A, PGK1, USP8, MPV17L, MEOX1, EMX1, TAF11L7, PEX39, CCNE1, PNMA3, RABEP2, COQ8A, BUB1B-PAK6, HPRT1, ANGPT2, EFNA4, EFNA4-EFNA3,
DEFB105B, DIXDC1, DCLRE1C, EIF3D, RAD18, CTC1, PFAS, CLEC1B, BTRC, YOD1, RNF128, CST9L, FRY, CNRIP1, ADTRP, OLFM3, DLX2, SELENOP, ELOF1, BPHL, ABCF3, PCNA, ARHGEF10, THUMPD1, PCSK4,
REEP6, LOC105378220, POTEB3, CSTA, HNRNPCL4, FOXD4L4, FOXD4L1, FOXD4L3, EPHA10, TSPAN8, TMSB15C, SLC9B2, RRAD, LRRC69, KIR2DS4, GAGE12C, GAGE1, GAGE13, GAGE12H, GAGE12J, GAGE12D, GAGE12E, GAGE12F, GAGE12G, GAGE2A,
LGALS1, LIN9, SEMA3A, FOXD4, FOXD4L5, FOXD4L6, RBM8A, ATP2B4, VWA2, UBE2M, BRMS1L, CAPNS2, BCORL1, NEK7, HS6ST3, DCPS, FUT2, CCDC190, CCDC198, E2F3, SIGLEC9, ZNF14, MYL10, AGGF1, G3BP2,
RPE65, LSM5, OXSR1, TYSND1, MRPS14, PSMB2, PLA1A, AMER1, LAMB1, NABP1, SERF1A, SERF1B, ELL3, SGCB, MAP3K20, KCNG4, COQ4, TRUB2, AMN, DUSP19, MUCL1, HEATR5A, MEX3C, DEDD2, KSR1,
NLRP12, UPB1, MKRN2OS, GMPPB, OPN5, RSL1D1, THNSL1, COX5B, SULT1E1, MOBP, DSPP, YARS2, B4GALNT3, YTHDC2, ZNF664, TRAPPC9, RNF7, DRICH1, ABHD10, GPR85, NANOS1, LEPROT, ATP5PB
